Organism: Homo sapiens
Source: GeneSigDB
Tissue: Lung
Study organism: Human
Platform: Agilent_HumanGenome
Source paper: PMID 20035825, TableS8a1

Genes (43):
- HSD11B2 (hydroxysteroid 11-beta dehydrogenase 2)
- HPGD (15-hydroxyprostaglandin dehydrogenase)
- APOL1 (apolipoprotein L1)
- GGT5 (gamma-glutamyltransferase 5)
- CYP3A5 (cytochrome P450 family 3 subfamily A member 5)
- HAO1 (hydroxyacid oxidase 1)
- SERPINA3 (serpin family A member 3)
- NR1H4 (nuclear receptor subfamily 1 group H member 4)
- ALOX5AP (arachidonate 5-lipoxygenase activating protein)
- KNG1 (kininogen 1)
- PRKAG2 (protein kinase AMP-activated non-catalytic subunit gamma 2)
- MSMO1 (methylsterol monooxygenase 1)
- AOX1 (aldehyde oxidase 1)
- SERINC2 (serine incorporator 2)
- DKK3 (dickkopf Wnt signaling pathway inhibitor 3)
- ANGPTL4 (angiopoietin like 4)
- C1R (complement C1r)
- SAA1 (serum amyloid A1)
- FRZB (frizzled related protein)
- ACSL1 (acyl-CoA synthetase long chain family member 1)
- BCO2 (beta-carotene oxygenase 2)
- NFE2L1 (NFE2 like bZIP transcription factor 1)
- CCN4 (cellular communication network factor 4)
- FRAT2 (FRAT regulator of Wnt signaling pathway 2)
- DUSP1 (dual specificity phosphatase 1)
- BCL6 (BCL6 transcription repressor)
- GMPR (guanosine monophosphate reductase)
- FGA (fibrinogen alpha chain)
- SGMS2 (sphingomyelin synthase 2)
- PTGDS (prostaglandin D2 synthase)
- CYP3A4 (cytochrome P450 family 3 subfamily A member 4)
- PLA2G3 (phospholipase A2 group III)
- ANXA8L1 (annexin A8 like 1)
- ECH1 (enoyl-CoA hydratase 1)
- SFRP5 (secreted frizzled related protein 5)
- SELENOP (selenoprotein P)
- APOL2 (apolipoprotein L2)
- ERRFI1 (ERBB receptor feedback inhibitor 1)
- SERPINE1 (serpin family E member 1)
- C3 (complement C3)
- TFCP2L1 (transcription factor CP2 like 1)
- CD59 (CD59 molecule (CD59 blood group))
- PLA2G10 (phospholipase A2 group X)

Signature: Lung_Mikkonen10_68genes
Table S8a: Enrichment of gene ontology (GO) categories for up-regulated genes in A549 cells upon Dex treatment for 24 h. The GO categories are shown for transcripts that were differentially expressed (fold-change >3.0  t-test p value <0.05).
